Organism: Mus musculus
Source: miEAA, NPInter mature

microRNAs (3):
mmu-miR-151-3p, mmu-miR-28a-5p, mmu-miR-378a-3p

microRNA set: NONMMUG028812
